Organism: Homo sapiens
Source: ChEA3 tissue library, all tissues
Content: genes co-expressed with the factor in samples of this tissue

Co-expressed genes (300):
LIN28B TRIM71 SEMA6A ABHD12B TERF1 ZFP42 SALL2 IGF2BP1 SLC16A1 CHD7 MSH2 PHC1 CBX5 MYH10 L1TD1 TRIM24 CCNG1 LIN28A ENAH USP44 HHLA1 CD24 SLC7A3 SINHCAF QSER1
NLGN4X HELLS NASP AASS IGF2BP3 XRCC5 NANOG BCAT1 NR6A1 PAICS HNRNPA1 FNBP1L CECR2 WDHD1 SRP9 PSAT1 LRP6 HMGB3 LRRN1 DNMT3B GULP1 AK4 PSIP1 FRAS1 CXADR
ACVR2B C13orf42 CRIPTO IDH1 PPAT ANKRD18CP LDHB ZNF730 ZNF714 SLC39A10 PTBP2 BMPR1A KDM5B HACD3 HDAC2 NLN SEPHS1 PTPRG ZNF732 RO60 ZIC5 VRTN KLHL23 ARID3B SMARCC1
CENPE N4BP2 POU2F1 ZNF93 PRDM14 GLDC SMARCA5 MTA3 HIC2 RP11-240B13.2 ZNF738 ZNF462 PHF6 ANOS1 SUPT16H PTPN13 JARID2 FUBP1 RIF1 ZNF121 FZD3 FIGN ADGRL2 ADH5 RBPMS2
SALL4 TCERG1 ZNF826P APELA DCP2 RP11-15H20.8 MTF2 RBMX ADD2 RCN2 NAE1 POLR3G SMC3 CSRP2 FZD7 POU5F1 PHIP BEND3 VASH2 CRIPTO3 RBBP4 ZNF286A SSB WNK3 CNTNAP2
AGO1 DNMT3A C18orf54 PRPF40A MMS22L TMEM97 CCDC138 MDN1 SMARCAD1 LRRK1 ATAD5 CSE1L TSPAN6 ELOVL6 DPPA4 IL17RD ZSCAN10 FKBP3 NPM1 G2E3 USP28 NUDT21 MTRNR2L12 ZNF649 UGP2
ZNF532 GPC4 PLEKHA8 NREP MRPL42 TUBB ZNF770 SNRPN CNMD UBE2E3 GABRB3 RCOR2 ACAT2 MAD2L1 HMGCS1 GMPS JADE1 ATF7IP FAT3 PODXL ZIC2 TMSB15A G3BP1 VANGL2 SUMO2
HNRNPC ZNF551 BUB1B PIK3C2A TIA1 NIPSNAP1 PLEKHG4B OR7E12P LARS1 ZIC3 GLMN MORF4L1 WSB1 ZNF253 SKIDA1 NANOGP8 ZMYM2 ZNF281 MIS18A FDFT1 FBN3 RANBP17 DEPDC1B SALL1 CCDC14
LGR4 GCSH MAGI1 TUBB2B HNRNPDL SLC35B4 NINL SQLE ARHGAP42 KIF15 ORC3 RAD51AP1 CENPH MAD2L2 SKA3 TTK ZGRF1 NUDT15 UBE2V2 CLN8 PRKCI CACHD1 SLC25A13 ZNF423 WWC2
MSANTD3-TMEFF1 XPO1 EPHA1 RPL39L ZNF678 ZNF195 TCF7L1 IPO5 ZNF644 CDH2 SRSF7 RASL11B MID1 G3BP2 KLHL7 BTF3L4 EIF4E RNASEH1P1 NAA15 ASPM STOX2 CLDN6 AFDN KDM1A HSDL1
ZNF589 MSMO1 STRBP NDC1 CSNK2A1 HNRNPR GLI2 SC5D CKAP5 CYP2S1 AC011043.1 KNTC1 ZNF92 KNOP1 ZNF124 HIP1 IFT81 ALDH7A1 PLCH1 ADAMTS19 ZNF208 MIB1 NAP1L1 ZNF850 RP11-382A20.3
ZNF43 SRSF10 CNN3 PDK1 SKIL ZNF90 CHEK1 TMEM98 RAN ITSN1 ZNF883 AKIRIN1 ST6GALNAC3 EPHA4 ZNF519 IGF2BP2 RP11-255H23.2 CCNB2 LRP2 KCNT2 MAPK6 BUB1 TEX10 SUMO1 MDK

Transcription factor: TET1 (tet methylcytosine dioxygenase 1)
